GO term: protein serine/threonine phosphatase inhibitor activity
Species: Candidozyma auris
Database: Gene Ontology annotations
Description: Binds to and stops, prevents or reduces the activity of a serine/threonine protein phosphatase, an enzyme that catalyzes the reaction: protein serine/threonine phosphate + H2O = protein serine/threonine + phosphate.
Identifier: GO:0004865
Parent terms: is a protein phosphatase inhibitor activity
Aspect: molecular function
Evidence codes: IEA electronic annotation

Genes annotated directly (2):
- B9J08_003066: enables, IEA
- B9J08_003611: enables, IEA
